Organism: Xenopus laevis
Source: Gene Ontology annotations
Aspect: biological process
Evidence codes: IEA electronic annotation

Genes annotated directly (1):
- dis3.L (DIS3 homolog, exosome endoribonuclease and 3'-5' exoribonuclease L homeolog): acts upstream of or within, IEA

GO term: CUT catabolic process
The chemical reactions and pathways resulting in the breakdown of cryptic unstable transcripts (CUTs).
Identifier: GO:0071034
Synonyms: cryptic unstable transcript catabolic process
Parent terms: is a RNA catabolic process
